autosomal recessive nonsyndromic deafness 59
Xenopus laevis, Alliance of Genome Resources disease annotations

An autosomal recessive nonsyndromic deafness that is characterized by prelingual onset with severe to profound, stable hearing loss and has material basis in mutation in the DFNB59 gene on chromosome 2q31.

Identifier: DOID:0110511
Synonyms: autosomal recessive deafness 59; AUTOSOMAL RECESSIVE NONSYNDROMIC HEARING LOSS 59; DFNB59; PJVK-RELATED DISORDER
Parent terms: is a autosomal recessive nonsyndromic deafness
Evidence codes: IEA electronic annotation

Associated genes (2):
- pjvk.L (pejvakin L homeolog): implicated via orthology, IEA based on PJVK (Hsa)
- pjvk.S (pejvakin S homeolog): implicated via orthology, IEA based on PJVK (Hsa)
